Relations of Homo sapiens LINC01558 in curated interaction databases, through Pathway Commons

LINC01558 interacts with PTPN11 (IntAct/BioGRID) [PMID 27229929].